GO term: PAS complex
Species: Xenopus laevis
Database: Gene Ontology annotations
Description: A phosphatidylinositol kinase complex that contains a phosphatidylinositol-3-phosphate 5-kinase subunit (Fab1p in yeast; PIKFYVE in mammals), a kinase activator, and a phosphatase, and may also contain additional proteins; it is involved in regulating the synthesis and turnover of phosphatidylinositol 3,5-bisphosphate. In mammals the complex is composed of PIKFYVE, FIG4 and VAC14. In yeast it is composed of Atg18p, Fig4p, Fab1p, Vac14p and Vac7p.
Identifier: GO:0070772
Parent terms: is a transferase complex, transferring phosphorus-containing groups; is a membrane protein complex; part of vacuolar membrane
Aspect: cellular component
Evidence codes: IEA electronic annotation

Genes annotated directly (1):
- vac14.L (Vac14 homolog L homeolog): part of, IEA
